Organism: Candidozyma auris
Source: Gene Ontology annotations
Aspect: biological process
Evidence codes: IEA electronic annotation

Genes annotated directly: acts upstream of or within, IEA (8):
B9J08_002350, B9J08_003809, B9J08_005134, CJI97_001894, CJI97_003881, CJI97_004648, CJI97_005218, CJI97_005310

Further genes annotated to more specific terms (2):
B9J08_000186 CJI97_000188

GO term: pentose-phosphate shunt
The metabolic process in which glucose-6-phosphate is oxidized to form carbon dioxide (CO2) and ribulose 5-phosphate, coupled to reduction of NADP+ to NADPH; ribulose 5-P then enters a series of reactions that can yield biosynthetic precursors (ribose-5-phosphate and erythrose-4-phosphate) and glycolytic intermediates (fructose-6-phosphate and glyceraldehyde-3-phosphate).
Identifier: GO:0006098
Synonyms: hexose monophosphate pathway; pentose phosphate pathway; pentose phosphate shunt; pentose-phosphate pathway
Parent terms: is a NADPH regeneration; is a glucose 6-phosphate metabolic process
Child terms with annotated genes: pentose-phosphate shunt, non-oxidative branch (2)
